microRNA set: GO0001893 maternal placenta development
Species: Homo sapiens
Database: miEAA, miRWalk GO mature

microRNAs (29):
hsa-miR-451a hsa-miR-302c-3p hsa-miR-192-5p hsa-miR-302b-3p hsa-miR-9-5p hsa-miR-149-3p hsa-miR-181a-5p hsa-miR-186-5p hsa-let-7f-5p hsa-miR-222-3p hsa-miR-185-5p hsa-miR-375-3p hsa-miR-383-5p hsa-let-7a-5p hsa-miR-7-5p hsa-miR-320a-3p hsa-miR-302a-3p hsa-miR-15b-5p hsa-miR-615-3p hsa-miR-15a-5p hsa-miR-877-3p hsa-miR-26b-5p hsa-miR-127-3p hsa-miR-143-3p hsa-miR-193b-3p
hsa-miR-30a-5p hsa-let-7b-5p hsa-miR-302d-3p hsa-miR-125b-5p
